# protein tyrosine kinase inhibitor activity

Organism: Homo sapiens
Source: Gene Ontology annotations
Aspect: molecular function
Evidence codes: IBA biological aspect of ancestor; IDA direct assay; IEA electronic annotation; IMP mutant phenotype; ISS sequence or structural similarity

Stops, prevents or reduces the activity of a protein tyrosine kinase.

Genes annotated directly (7):
- CAV1 (caveolin 1): enables, IMP (has input SRC) PMID:25006397; ISS (has input UniProtKB:P05480; occurs in heart left ventricle; occurs in cardiac muscle cell; part of regulation of heart rate by cardiac conduction); IEA
- CEP43 (centrosomal protein 43): enables, IDA PMID:17888034
- DUSP22 (dual specificity phosphatase 22): enables, IDA (has input PTK2; part of intracellular signal transduction; part of negative regulation of cell migration) PMID:20018849
- IBTK (inhibitor of Bruton tyrosine kinase): enables, IDA PMID:11577348; IBA
- LILRB4 (leukocyte immunoglobulin like receptor B4): enables, IMP (has input PTPN6) PMID:16493035
- PTPRC (protein tyrosine phosphatase receptor type C): enables, IDA (occurs in mature neutrophil; has input LCK) PMID:12100025
- RACK1 (receptor for activated C kinase 1): enables, IDA PMID:9584165

Further genes annotated to more specific terms (3):
- DUSP3 (dual specificity phosphatase 3)
- HYAL2 (hyaluronidase 2)
- PTPRB (protein tyrosine phosphatase receptor type B)

Identifier: GO:0030292
Parent terms: is a protein kinase inhibitor activity
Child terms with annotated genes: transmembrane receptor protein tyrosine kinase inhibitor activity (2); receptor signaling protein tyrosine kinase inhibitor activity (2)
